# pyruvate fermentation to acetate

Organism: Saccharomyces cerevisiae S288C
Source: Gene Ontology annotations
Aspect: biological process
Evidence codes: IMP mutant phenotype

The anaerobic chemical reactions and pathways resulting in the breakdown of acetate, yielding energy in the form of ATP.

Genes annotated directly (1):
- ACS1 (acetate--CoA ligase 1): involved in, IMP PMID:1363452

Identifier: GO:0019654
Parent terms: is a acetate metabolic process; is a pyruvate fermentation
